Compound: Tasocitinib
Species: Homo sapiens
Database: DSigDB
Evidence: PubChem bioassay activity

Targets (3):
- YES1 (YES proto-oncogene 1, Src family tyrosine kinase): Potency 8.6658 uM
- JAK3 (Janus kinase 3): 2.2 uM
- JAK2 (Janus kinase 2): 5.0 uM
